# Dark choroid

Organism: Homo sapiens
Source: Human Phenotype Ontology gene annotations

A fluorescein angiographic finding of absence of the normal background fluorescence (a dark choroid).

Genes with this phenotype in their diseases (2):
- ABCA4 (ATP binding cassette subfamily A member 4): severe early-childhood-onset retinal dystrophy (OMIM:248200, 64/103)
- PRPH2 (peripherin 2): patterned macular dystrophy 1 (OMIM:169150, 2/6)

Identifier: HP:0025148
Parent terms: is a Abnormal choroid morphology; is a Abnormal fundus fluorescein angiography
